spinal cord (part 4 of 13)
Mus musculus, Alliance of Genome Resources curated wild-type expression

Identifier: EMAPA:17577
Parent terms: part of central nervous system
Child terms with annotated genes: spinal cord floor plate (170); spinal cord lateral wall (1564); spinal cord roof plate (63); tail spinal cord (23); spinal cord meninges (141); spinal cord lumen (5); spinal cord central canal (38); spinal cord ependymal layer (7); spinal cord gray matter (279); spinal cord vascular element (22); spinal cord white matter (102); spinal cord region (164); cauda equina (4); spinal cord column (14)
Aspect: anatomical structure
Further genes annotated only to more specific terms: 707

Genes expressed here, continued:
- Prkcz: (TS28, RNA in situ) PMID:16602821; (TS23, RNA in situ) PMID:16602821; 3 more
- Mxd4: (TS22, RNA in situ) PMID:8521822; (TS20, RNA in situ) PMID:8521822
- Wnt11: (TS28, knock-in reporter) PMID:24194600; (TS23, RNA in situ) PMID:21267068; 2 more
- Mxd1: (TS22, RNA in situ) PMID:14681479; (TS22, RNA in situ) PMID:8521822; 1 more
- Mylip: (TS22, RNA in situ) PMID:14681479; (TS28, knock-in reporter) PMID:24194600
- Trp53inp1: (TS22, RNA in situ) PMID:14681479
- Tspan7: (TS23, RNA in situ) PMID:16602821; (TS28, RNA in situ) PMID:16602821
- Pspc1: (TS21, RNA in situ) PMID:16033648
- Atp6v0a1: (TS22, RNA in situ) PMID:14681479
- Khdrbs1: (TS21, RNA in situ) PMID:16033648; (TS27, RNA in situ) PMID:16033648
- Camk2a (calcium/calmodulin-dependent protein kinase II alpha): (TS28, RNA in situ) PMID:16602821; (TS28, RT-PCR); 1 more
- Cdc45: (TS28, RNA in situ) PMID:16602821; (TS28, RT-PCR) PMID:14614146; 1 more
- Nat2: (TS20, knock-in reporter) PMID:12815365; (TS21, immunohistochemistry) PMID:9839355
- Ccl2: (TS23, RNA in situ) PMID:21267068; (TS23, RNA in situ) PMID:16602821; 1 more
- Slc39a1: (TS22, RNA in situ) PMID:14681479
- Arhgef12: (TS28, knock-in reporter) PMID:24194600
- Cpsf1: (TS27, RNA in situ) PMID:16033648; (TS21, RNA in situ) PMID:16033648
- Apbb2: (TS28, knock-in reporter) PMID:24194600
- Lsm7: (TS21, RNA in situ) PMID:16033648; (TS27, RNA in situ) PMID:16033648
- Zfp322a: (TS23, RNA in situ) PMID:16602821; (TS28, RNA in situ) PMID:16602821
- Gata3un: (TS28, RT-PCR) PMID:28819115
- Mlst8: (TS23, RNA in situ) PMID:16602821; (TS28, RNA in situ) PMID:16602821
- Anapc15: (TS28, knock-in reporter) PMID:24194600
- Hs6st1: (TS23, RNA in situ) PMID:21267068; (TS22, RNA in situ) PMID:14681479
- Cpz (carboxypeptidase Z): (TS22, RNA in situ) PMID:14681479
- Cradd: (TS20, knock-in reporter) PMID:15865046
- Ptpra: (TS23, RNA in situ) PMID:8887319; (TS21, immunohistochemistry) PMID:8887319; 2 more
- Ly96: (TS20, immunohistochemistry) PMID:10891475
- Brd4 (bromodomain containing 4): (TS27, RNA in situ) PMID:15618518; (TS21, RNA in situ) PMID:15618518
- Bmpr2: (TS23, RNA in situ) PMID:16602821; (TS28, RNA in situ) PMID:16602821
- Tardbp: (TS28, knock-in reporter) PMID:20040602; (TS28, western) PMID:20040602; 7 more
- Dsc3: (TS28, knock-in reporter) PMID:24194600
- Htr3b: (TS28, knock-in reporter) PMID:24194600
- Runx1: (TS20, RNA in situ) PMID:7647375
- Trim59: (TS28, knock-in reporter) PMID:24194600; (TS21, RNA in situ) PMID:15618518
- Glycam1: (TS28, RNA in situ) PMID:16602821; (TS23, RNA in situ) PMID:16602821
- Cyren: (TS28, knock-in reporter) PMID:24194600
- Rida: (TS28, RT-PCR)
- Hsd17b10: (TS22, RNA in situ) PMID:14681479
- Glra2: (TS23, RNA in situ) PMID:7891186; (TS23, RNA in situ) PMID:21267068; 1 more
- Blcap: (TS23, RNA in situ) PMID:21267068
- Wnt7a: (TS20, RNA in situ) PMID:15226823; (TS28, RNA in situ) PMID:16602821; 5 more
- Cacnb2: (TS28, knock-in reporter) PMID:24194600
- Tmem179: (TS23, RNA in situ) PMID:21267068
- Rcc2: (TS28, knock-in reporter) PMID:24194600
- Il33: (TS28, knock-in reporter) PMID:24194600
- Meg3: (TS28, RNA in situ) PMID:16356785
- H2-Aa (histocompatibility 2, class II antigen A, alpha): (TS23, RNA in situ) PMID:16602821; (TS28, RNA in situ) PMID:16602821
- Sned1: (TS25, RNA in situ) PMID:15162516
- Spatc1l: (TS22, RNA in situ) PMID:12466854
- Dock6: (TS28, western) PMID:23462102
- Glrp1: (TS28, RT-PCR)
- Larp7: (TS27, RNA in situ) PMID:16033648; (TS21, RNA in situ) PMID:16033648
- Grid1: (TS23, RNA in situ) PMID:16602821; (TS28, RNA in situ) PMID:16602821; 1 more
- Ntrk2: (TS26, RNA in situ) PMID:2555172; (TS28, western) PMID:26115514; 6 more
- Casp12: (TS28, knock-in reporter); (TS28, RT-PCR)
- Reep1 (receptor accessory protein 1): (TS27, RNA in situ) PMID:24051375; (TS23, RNA in situ) PMID:21267068; 3 more
- Api5: (TS23, RNA in situ) PMID:16602821; (TS28, RNA in situ) PMID:16602821
- Bhlhe22: (TS28, RNA in situ) PMID:16602821; (TS27, RNA in situ) PMID:15618518; 2 more
- Cript: (TS28, knock-in reporter) PMID:24194600
- Mpc1: (TS23, RNA in situ) PMID:21267068; (TS23, RNA in situ) PMID:16602821; 1 more
- Mogs: (TS28, knock-in reporter) PMID:24194600
- Dgcr6: (TS28, RT-PCR) PMID:14614146; (TS21, RNA in situ) PMID:9605865; 2 more
- Npas2: (TS28, northern) PMID:9012850
- Ptbp2: (TS21, RNA in situ) PMID:16033648; (TS22, RNA in situ) PMID:14681479; 1 more
- Mcl1: (TS28, RT-PCR); (TS20, western) PMID:33959612
- Postn: (TS28, knock-in reporter) PMID:24194600; (TS20, immunohistochemistry) PMID:18040074; 2 more
- Prune1: (TS22, RNA in situ) PMID:14681479; (TS23, RNA in situ) PMID:16602821; 2 more
- Myc (Myc proto-oncogene, bHLH transcription factor): (TS22, RNA in situ) PMID:8521822; (TS28, RNA in situ) PMID:16602821; 3 more
- Serpinh1: (TS23, RNA in situ) PMID:16602821; (TS28, RNA in situ) PMID:16602821
- Gbp2: (TS22, RNA in situ) PMID:14681479
- Syncrip: (TS28, western) PMID:22357624; (TS21, RNA in situ) PMID:16033648; 3 more
- Slc2a3: (TS23, RNA in situ) PMID:16602821; (TS28, RT-PCR); 1 more
- Gng7: (TS23, RNA in situ) PMID:16602821; (TS28, RNA in situ) PMID:16602821
- Cftr: (TS28, RT-PCR)
- Gstt2: (TS28, RT-PCR)
- Vdr: (TS22, RNA in situ) PMID:14681479
- Nr4a2: (TS21, RNA in situ) PMID:15618518; (TS27, RNA in situ) PMID:15618518; 3 more
- Dok7 (docking protein 7): (TS28, knock-in reporter) PMID:24194600
- Hspb2: (TS28, knock-in reporter) PMID:24194600
- Ntn1: (TS28, RNA in situ) PMID:16602821; (TS20, immunohistochemistry) PMID:28780049; 5 more
- Aurkaip1: (TS22, RNA in situ) PMID:14681479
- Syngr1: (TS25, RNA in situ) PMID:9760194; (TS22, RNA in situ) PMID:9760194
- Ggt6: (TS22, RNA in situ) PMID:14681479
- Gabarapl2: (TS28, knock-in reporter) PMID:24194600
- Usp10: (TS28, RT-PCR)
- Ccnd1: (TS28, RNA in situ) PMID:16602821; (TS28, RT-PCR); 1 more
- Gdf11: (TS22, RNA in situ) PMID:10075854; (TS24, RNA in situ) PMID:10075854
- Cit: (TS23, RNA in situ) PMID:16602821; (TS28, RNA in situ) PMID:16602821
- Hnrnpc: (TS27, RNA in situ) PMID:16033648; (TS21, RNA in situ) PMID:16033648
- Rbm4: (TS22, RNA in situ) PMID:14681479; (TS21, RNA in situ) PMID:16033648
- Mfge8: (TS24, RNA in situ) PMID:27881777
- Dst: (TS27, immunohistochemistry) PMID:9242412; (TS28, knock-in reporter) PMID:24194600; 6 more
- Epb41l1: (TS28, knock-in reporter) PMID:24194600
- Cmtr2: (TS28, knock-in reporter) PMID:24194600
- Ank3: (TS24, western) PMID:23728480
- Setd4: (TS22, RNA in situ) PMID:12466854
- Ptger4: (TS23, RNA in situ) PMID:16602821; (TS28, RNA in situ) PMID:16602821
- Atr: (TS23, RNA in situ) PMID:16602821; (TS28, RNA in situ) PMID:16602821; 1 more
- Acvr1: (TS23, RNA in situ) PMID:16602821; (TS28, knock-in reporter) PMID:24194600; 1 more
- Krabd3: (TS27, RNA in situ) PMID:15618518
- Ncor2: (TS20, RNA in situ) PMID:10449983; (TS22, RNA in situ) PMID:10449983
- Cacng2: (TS28, knock-in reporter) PMID:24194600
- Pccb: (TS28, knock-in reporter) PMID:24194600
- Fgf22: (TS28, knock-in reporter) PMID:24194600
- Mndal (myeloid nuclear differentiation antigen like): (TS23, RNA in situ) PMID:16602821; (TS28, RNA in situ) PMID:16602821
- Npr2: (TS22, RNA in situ) PMID:14681479; (TS20, RT-PCR) PMID:17954614
- Pomt1: (TS20, RNA in situ) PMID:17456771; (TS21, RNA in situ) PMID:17456771
- Tbx1: (TS28, RT-PCR) PMID:14614146
- Cep250: (TS28, RT-PCR)
- Trim13: (TS27, RNA in situ) PMID:15618518; (TS25, RNA in situ) PMID:15188451; 1 more
- Cxcr2: (TS20, immunohistochemistry) PMID:11444905
- Pomt2: (TS22, RNA in situ) PMID:14681479
- Rnf4: (TS27, RNA in situ) PMID:15618518
- Mrm3 (mitochondrial rRNA methyltransferase 3): (TS28, knock-in reporter) PMID:24194600
- Eef1a2: (TS23, RNA in situ) PMID:16602821; (TS28, RT-PCR); 1 more
- Mdk: (TS28, RNA in situ) PMID:16602821; (TS22, immunohistochemistry) PMID:7867507; 2 more
- Kifap3: (TS23, RNA in situ) PMID:21267068
- Cd7: (TS28, RT-PCR)
- Micu1 (mitochondrial calcium uptake 1): (TS28, knock-in reporter) PMID:24194600
- Dtx4: (TS28, RNA in situ) PMID:16602821; (TS23, RNA in situ) PMID:16602821
- Gstp2: (TS22, RNA in situ) PMID:14681479
- Ei24: (TS28, RT-PCR)
- Clasp2: (TS23, RNA in situ) PMID:21267068
- Nr1d2: (TS22, RNA in situ) PMID:14681479
- Utrn: (TS28, RT-PCR)
- Mtcl1: (TS23, RNA in situ) PMID:21267068
- Dtnbp1: (TS28, RNA in situ) PMID:16602821; (TS23, RNA in situ) PMID:16602821
- Aco2: (TS22, RNA in situ) PMID:14681479; (TS22, RNA in situ) PMID:17626619; 2 more
- Dok5: (TS23, RNA in situ) PMID:16602821; (TS26, RNA in situ) PMID:23954828; 4 more
- Rexo2: (TS28, knock-in reporter) PMID:24194600
- E2f2 (E2F transcription factor 2): (TS27, RNA in situ) PMID:19741146; (TS21, RNA in situ) PMID:9376316
- Fli1: (TS22, RNA in situ) PMID:12466854
- Rnf11: (TS22, RNA in situ) PMID:14681479; (TS21, RNA in situ) PMID:15618518
- H2bc4: (TS22, RNA in situ) PMID:14681479
- Spry4: (TS23, RNA in situ) PMID:21267068
- Cnih2: (TS28, knock-in reporter) PMID:24194600; (TS22, RNA in situ) PMID:14681479
- Thnsl1: (TS23, RNA in situ) PMID:16602821; (TS28, RNA in situ) PMID:16602821
- Pigm: (TS28, knock-in reporter) PMID:24194600
- Atp1a2: (TS23, RNA in situ) PMID:16602821; (TS23, RNA in situ) PMID:21267068; 3 more
- Pcdhb5: (TS21, RT-PCR) PMID:18279309; (TS28, RT-PCR) PMID:18279309; 4 more
- Tmem33: (TS23, RNA in situ) PMID:16602821; (TS28, RNA in situ) PMID:16602821
- Chd2: (TS20, RNA in situ) PMID:30277262; (TS22, RNA in situ) PMID:14681479
- Cep295nl: (TS28, RT-PCR) PMID:16985004
- Npepps: (TS22, RNA in situ) PMID:14681479
- Phox2b: (TS21, RNA in situ) PMID:15618518
- Btg2: (TS28, RNA in situ) PMID:18195048; (TS22, RNA in situ) PMID:15542835; 5 more
- Tcea1: (TS27, RNA in situ) PMID:15618518
- Nkx2-2: (TS21, immunohistochemistry) PMID:17492640; (TS21, immunohistochemistry) PMID:25350849; 24 more
- Lsm6: (TS21, RNA in situ) PMID:16033648
- Ca1: (TS22, RNA in situ) PMID:14681479
- Atp9a: (TS28, RNA in situ) PMID:16602821; (TS23, RNA in situ) PMID:16602821; 1 more
- Mtss2: (TS20, RNA in situ) PMID:18413296; (TS20, immunohistochemistry) PMID:18413296
- Kif2c: (TS23, RNA in situ) PMID:21267068
- Fgfrl1: (TS23, RNA in situ) PMID:16602821; (TS25, RNA in situ) PMID:12813049; 1 more
- Osbpl5: (TS28, RT-PCR) PMID:12215260
- Arid3b: (TS27, RNA in situ) PMID:15618518; (TS20, RNA in situ) PMID:39479525
- Daam2: (TS28, knock-in reporter) PMID:24194600; (TS22, RNA in situ) PMID:15533824; 2 more
- Prkag1: (TS28, immunohistochemistry) PMID:10098881
- Slc43a3: (TS28, RNA in situ) PMID:16602821; (TS23, RNA in situ) PMID:16602821
- Pdpk1: (TS25, RNA in situ) PMID:12711546; (TS23, RNA in situ) PMID:16602821; 4 more
- Arhgef4: (TS24, RNA in situ) PMID:27881777
- Calb1: (TS22, immunohistochemistry) PMID:39479525; (TS22, RNA in situ) PMID:14681479; 2 more
- Hpgds (hematopoietic prostaglandin D synthase): (TS22, RNA in situ) PMID:14681479
- 4933427D14Rik: (TS28, knock-in reporter) PMID:24194600
- Rtl8b: (TS23, RNA in situ) PMID:21267068
- Hectd4: (TS23, RNA in situ) PMID:21267068
- Slc45a3 (solute carrier family 45, member 3): (TS28, knock-in reporter) PMID:24194600
- Jak2: (TS23, RNA in situ) PMID:21267068; (TS28, RT-PCR)
- Naa25: (TS22, immunohistochemistry) PMID:22101279
- Cck (cholecystokinin): (TS28, RNA in situ) PMID:16602821; (TS21, RNA in situ) PMID:18462884; 8 more
- Rnf20: (TS28, knock-in reporter) PMID:24194600; (TS21, RNA in situ) PMID:15618518
- Btf3: (TS21, RNA in situ) PMID:15618518; (TS22, RNA in situ) PMID:14681479; 1 more
- Elavl3: (TS21, RNA in situ) PMID:16033648; (TS23, RNA in situ) PMID:16602821; 2 more
- Pak6 (p21 (RAC1) activated kinase 6): (TS28, RNA in situ) PMID:16602821; (TS28, northern) PMID:14517284; 2 more
- Rfx7: (TS28, knock-in reporter) PMID:24194600; (TS22, RNA in situ) PMID:14681479
- Cers4: (TS23, RNA in situ) PMID:21267068
- Ylpm1: (TS28, knock-in reporter) PMID:24194600
- Il17d: (TS23, RNA in situ) PMID:21267068
- Chdh: (TS22, RNA in situ) PMID:14681479
- Pttg1ip: (TS22, RNA in situ) PMID:12466854; (TS22, RNA in situ) PMID:14681479
- Adnp: (TS23, RNA in situ) PMID:16602821; (TS28, RNA in situ) PMID:16602821
- Cited4: (TS28, knock-in reporter) PMID:24194600; (TS27, RNA in situ) PMID:15618518; 1 more
- Amer2: (TS21, RNA in situ) PMID:20503382; (TS20, RNA in situ) PMID:20503382; 2 more
- Adcy4: (TS28, RT-PCR); (TS28, knock-in reporter)
- Ypel3: (TS28, knock-in reporter) PMID:24194600
- Zfp954 (zinc finger protein 954): (TS23, RNA in situ) PMID:21267068
- Pnkd: (TS23, RNA in situ) PMID:16602821; (TS28, RNA in situ) PMID:16602821
- Ccdc91: (TS23, RNA in situ) PMID:16602821; (TS28, RNA in situ) PMID:16602821
- Casp9: (TS25, RT-PCR) PMID:9708735
- Lama4 (laminin, alpha 4): (TS28, knock-in reporter) PMID:24194600
- Dbx2: (TS20, immunohistochemistry) PMID:12062039; (TS22, RNA in situ) PMID:14681479; 1 more
- Mfhas1: (TS23, RNA in situ) PMID:21267068
- Mir124a-3 (microRNA 124a-3): (TS20, RNA in situ) PMID:17403776
- Cacnb1: (TS23, RNA in situ) PMID:21267068
- Sall2: (TS28, RNA in situ) PMID:16602821; (TS21, RNA in situ) PMID:15618518; 2 more
- Tead3: (TS21, RNA in situ) PMID:15618518
- Csnk2a2: (TS23, RNA in situ) PMID:21267068; (TS22, RNA in situ) PMID:14681479
- Tbc1d4 (TBC1 domain family, member 4): (TS28, knock-in reporter) PMID:24194600
- Csnk1g3: (TS28, RNA in situ) PMID:16602821; (TS23, RNA in situ) PMID:16602821
- Tmed3: (TS28, knock-in reporter) PMID:24194600
- Scarf1: (TS28, western) PMID:15247299; (TS26, western) PMID:15247299
- Nars1: (TS22, RNA in situ) PMID:14681479
- Zfp36l1: (TS28, RT-PCR)
- Fbxw7as1: (TS20, immunohistochemistry) PMID:16293765
- Garem1: (TS23, RNA in situ) PMID:21267068
- Idh3b: (TS22, RNA in situ) PMID:17626619; (TS22, RNA in situ) PMID:14681479
- Adamts15: (TS28, knock-in reporter) PMID:24194600
- Gm3099: (TS23, RNA in situ) PMID:21267068
- Dgat2 (diacylglycerol O-acyltransferase 2): (TS22, RNA in situ) PMID:14681479
- Unc5a: (TS20, RNA in situ) PMID:16510500
- Adck2: (TS28, knock-in reporter) PMID:24194600
- Rpl7l1: (TS28, knock-in reporter) PMID:24194600
- Igh-8 (immunoglobulin heavy chain 8 (heavy chain of IgG3)): (TS28, RT-PCR)
- Foxn3: (TS21, RNA in situ) PMID:15618518
- Fam135b: (TS23, RNA in situ) PMID:21267068
- Ppox: (TS22, RNA in situ) PMID:14681479; (TS28, RT-PCR)
- Mid1ip1: (TS28, knock-in reporter) PMID:24194600
- Srsf5 (serine and arginine-rich splicing factor 5): (TS21, RNA in situ) PMID:16033648; (TS27, RNA in situ) PMID:16033648
- Tctn2: (TS28, RNA in situ) PMID:16602821; (TS23, RNA in situ) PMID:16602821
- Osbpl8: (TS28, RT-PCR) PMID:12215260
- Sh3gl2: (TS20, RNA in situ) PMID:10816441
- Cbx5: (TS28, RNA in situ) PMID:16602821; (TS22, RNA in situ) PMID:14681479; 1 more
- Usf1: (TS21, RNA in situ) PMID:15618518; (TS23, RNA in situ) PMID:21267068; 1 more
- Hand1: (TS22, RNA in situ) PMID:14681479
- Adra2c: (TS28, RNA in situ) PMID:16602821; (TS23, RNA in situ) PMID:16602821
- Stxbp5l (syntaxin binding protein 5-like): (TS28, knock-in reporter) PMID:24194600
- Anxa5: (TS23, RNA in situ) PMID:16602821; (TS28, RT-PCR); 1 more
- Pcdhb8: (TS21, RT-PCR) PMID:18279309; (TS27, RT-PCR) PMID:18279309; 5 more
- P2rx5: (TS21, immunohistochemistry) PMID:23271560
- Slc18a3: (TS26, western) PMID:19635813; (TS24, immunohistochemistry) PMID:35210288; 2 more
- Mecp2: (TS23, RNA in situ) PMID:16602821; (TS28, RNA in situ) PMID:16602821; 9 more
- Prxl2a: (TS23, RNA in situ) PMID:21267068
- Chodl: (TS22, RNA in situ) PMID:14681479; (TS28, RT-PCR) PMID:20019802; 2 more
- Ttc33: (TS23, RNA in situ) PMID:21267068
- Gna13: (TS28, RNA in situ) PMID:16602821; (TS23, RNA in situ) PMID:16602821; 1 more
- Gpatch4 (G patch domain containing 4): (TS21, RNA in situ) PMID:16033648
- Bckdhb: (TS22, RNA in situ) PMID:14681479
- Rundc1: (TS28, RNA in situ) PMID:16602821; (TS23, RNA in situ) PMID:16602821
- Nkx6-1: (TS21, RNA in situ) PMID:15618518; (TS20, immunohistochemistry) PMID:19258013; 1 more
- Ip6k1: (TS22, RNA in situ) PMID:14681479
- Osbp: (TS28, RT-PCR) PMID:12215260
- Idi1: (TS22, RNA in situ) PMID:14681479
- Tmem184b: (TS28, knock-in reporter) PMID:24194600
- Il10rb (interleukin 10 receptor, beta): (TS22, RNA in situ) PMID:12466854; (TS22, RNA in situ) PMID:14681479
- Jazf1: (TS28, knock-in reporter) PMID:24194600
- Ube2d1: (TS23, RNA in situ) PMID:21267068
- Sema3b (sema domain, immunoglobulin domain (Ig), short basic domain, secreted, (semaphorin) 3B): (TS28, RNA in situ) PMID:16602821; (TS23, RNA in situ) PMID:16602821
- Adissp: (TS28, knock-in reporter) PMID:24194600
- Borcs6: (TS28, knock-in reporter) PMID:24194600
- Lime1: (TS23, RNA in situ) PMID:21267068
- Rest: (TS23, RNA in situ) PMID:16602821; (TS28, RNA in situ) PMID:16602821; 2 more
- Slc35b4: (TS22, RNA in situ) PMID:14681479; (TS28, knock-in reporter) PMID:24194600
- 4930555G01Rik: (TS23, RNA in situ) PMID:21267068
- Siae (sialic acid acetylesterase): (TS22, RNA in situ) PMID:14681479
- Daam1: (TS20, RNA in situ) PMID:15533824; (TS22, RNA in situ) PMID:15464228; 3 more
- Ngf: (TS28, RT-PCR)
- Cux1: (TS22, RNA in situ) PMID:14681479; (TS21, RNA in situ) PMID:15618518; 4 more
- Map1lc3b: (TS26, western) PMID:11085878; (TS21, RNA in situ) PMID:18069693
- Bdkrb2: (TS20, RNA in situ) PMID:23132855
- St6gal1 (beta galactoside alpha 2,6 sialyltransferase 1): (TS22, RNA in situ) PMID:14681479
- Tnni3: (TS22, RNA in situ) PMID:14681479
- Gsk3b: (TS20, RNA in situ) PMID:19243017; (TS28, western) PMID:12065620; 4 more
- Lcor: (TS23, RNA in situ) PMID:21267068
- Wfikkn2: (TS20, RNA in situ) PMID:22937083
- Cyp4f14: (TS22, RNA in situ) PMID:14681479
- Foxm1: (TS28, RNA in situ) PMID:16602821; (TS23, RNA in situ) PMID:16602821; 2 more
- Ccnt2: (TS28, knock-in reporter) PMID:24194600
- Dync1h1: (TS23, RNA in situ) PMID:21267068
- Synrg: (TS28, knock-in reporter) PMID:24194600
- Sema5a: (TS23, RNA in situ) PMID:16602821; (TS22, RNA in situ) PMID:14681479; 3 more
- B4galt5: (TS22, RNA in situ) PMID:14681479
- Mm2pr: (TS23, RNA in situ) PMID:16602821; (TS28, RNA in situ) PMID:16602821
- Pgm2l1: (TS22, RNA in situ) PMID:14681479
- Pes1: (TS28, knock-in reporter) PMID:24194600
- Camk2b: (TS28, RT-PCR); (TS28, RNA in situ) PMID:16602821; 2 more
- Yod1: (TS28, knock-in reporter) PMID:24194600
- Mbd2: (TS23, RNA in situ) PMID:16602821; (TS28, RNA in situ) PMID:16602821
- Fst: (TS21, RNA in situ) PMID:7821227
- Ubxn7: (TS28, knock-in reporter) PMID:24194600
- Crebzf: (TS28, RNA in situ) PMID:16602821; (TS23, RNA in situ) PMID:16602821
- Foxp1: (TS28, knock-in reporter) PMID:24194600; (TS28, northern) PMID:14980377; 5 more
- Kera: (TS23, RNA in situ) PMID:16602821; (TS28, RNA in situ) PMID:16602821
- Tmem14a: (TS28, knock-in reporter) PMID:24194600
- Dact2: (TS28, knock-in reporter) PMID:24194600; (TS22, RNA in situ) PMID:16881060
- Cntnap5b: (TS23, RNA in situ) PMID:18949514
- Thap6: (TS28, RNA in situ) PMID:16602821; (TS23, RNA in situ) PMID:16602821
- Racgap1: (TS20, knock-in reporter) PMID:11287179; (TS20, RNA in situ) PMID:11287179
- Map3k7 (mitogen-activated protein kinase kinase kinase 7): (TS28, knock-in reporter) PMID:24194600; (TS23, immunohistochemistry) PMID:12711537; 1 more
- Hadh: (TS28, RT-PCR)
- Pcdh12: (TS23, RNA in situ) PMID:16602821; (TS28, RNA in situ) PMID:16602821
- Gsk3a: (TS28, RNA in situ) PMID:16602821; (TS23, RNA in situ) PMID:16602821
- Srsf1: (TS21, RNA in situ) PMID:16033648; (TS23, RNA in situ) PMID:16602821; 1 more
- Ca11: (TS22, RNA in situ) PMID:14681479
- Ide: (TS22, RNA in situ) PMID:14681479
- Myorg: (TS28, knock-in reporter) PMID:24194600
- Angpt2: (TS23, RNA in situ) PMID:16602821; (TS28, RNA in situ) PMID:16602821
- Tpp1: (TS28, RT-PCR); (TS28, RNA in situ) PMID:16602821; 1 more
- Slc4a8: (TS22, RNA in situ) PMID:14681479; (TS23, RNA in situ) PMID:21267068
- Parvb: (TS22, RNA in situ) PMID:14681479
- Cox10: (TS22, RNA in situ) PMID:14681479
- Guk1: (TS22, RNA in situ) PMID:14681479
- Ppm1l: (TS23, RNA in situ) PMID:21267068
- Npy: (TS21, RT-PCR) PMID:19114063
- Rnaset2a (ribonuclease T2A): (TS22, RNA in situ) PMID:14681479
- Ano1: (TS22, RNA in situ) PMID:14681479; (TS22, RNA in situ) PMID:18729231
- Chrm4: (TS22, RNA in situ) PMID:14681479; (TS23, RNA in situ) PMID:16602821; 1 more
- Acot7: (TS22, RNA in situ) PMID:14681479; (TS28, RNA in situ) PMID:16602821; 1 more
- Tbkbp1: (TS28, knock-in reporter) PMID:24194600
- Kat5: (TS28, knock-in reporter) PMID:24194600; (TS28, northern) PMID:19362146
- Plcz1: (TS22, RNA in situ) PMID:14681479
- Nr5a2: (TS21, RNA in situ) PMID:12972592; (TS22, RNA in situ) PMID:14681479
- Trim39: (TS28, knock-in reporter) PMID:24194600
- Ppp4r2: (TS28, knock-in reporter) PMID:24194600
- Mir124a-1hg: (TS20, RNA in situ) PMID:29237115
- Ebag9: (TS23, RNA in situ) PMID:16602821; (TS28, RNA in situ) PMID:16602821
- Ppp1r11: (TS28, RNA in situ) PMID:16602821; (TS23, RNA in situ) PMID:16602821
- Tomm6: (TS21, RNA in situ) PMID:15618518; (TS28, knock-in reporter) PMID:24194600
- Pcgf2 (polycomb group ring finger 2): (TS28, knock-in reporter) PMID:24194600
- Mbd6: (TS28, knock-in reporter) PMID:24194600
- Cnih3: (TS22, RNA in situ) PMID:14681479
- Bola1: (TS28, knock-in reporter) PMID:24194600
- Trpv5 (transient receptor potential cation channel, subfamily V, member 5): (TS28, RNA in situ) PMID:16602821; (TS23, RNA in situ) PMID:16602821
- Syn3: (TS28, knock-in reporter) PMID:24194600
- Sparcl1 (SPARC-like 1): (TS20, RNA in situ) PMID:10611244; (TS26, RNA in situ) PMID:9199668; 4 more
- Thsd4: (TS28, RT-PCR) PMID:19940141
- Bpnt2: (TS26, knock-in reporter) PMID:18695242
- Col3a1: (TS28, RNA in situ) PMID:16602821
- Abcg1: (TS28, RT-PCR); (TS22, RNA in situ) PMID:14681479; 1 more
- Ywhae: (TS23, RNA in situ) PMID:7750640; (TS22, RNA in situ) PMID:14681479
- Adcy3: (TS28, RT-PCR); (TS22, RNA in situ) PMID:14681479
- Fam124b: (TS20, immunohistochemistry) PMID:23285124
- Tbcb: (TS28, western) PMID:21486449
- Spats1: (TS28, knock-in reporter) PMID:24194600
- Hap1: (TS25, RNA in situ) PMID:10713390; (TS20, RNA in situ) PMID:10713390; 3 more
- Nfrkb: (TS22, RNA in situ) PMID:14681479
- Cnp: (TS25, immunohistochemistry) PMID:19141671; (TS28, knock-in reporter) PMID:24194600; 2 more
- Cd86: (TS23, RNA in situ) PMID:16602821; (TS28, RNA in situ) PMID:16602821
- Eps8: (TS28, RNA in situ) PMID:16602821; (TS23, RNA in situ) PMID:16602821
- Wif1: (TS23, RNA in situ) PMID:21267068; (TS22, RNA in situ) PMID:14681479; 2 more
- Fmod: (TS23, RNA in situ) PMID:16602821; (TS28, RNA in situ) PMID:16602821
- Flt1: (TS28, RNA in situ) PMID:16602821; (TS28, RT-PCR); 1 more
- Mau2: (TS22, RNA in situ) PMID:14681479
- Olfm1 (olfactomedin 1): (TS28, RNA in situ) PMID:16602821; (TS23, RNA in situ) PMID:16602821; 1 more
- Ndn: (TS28, western) PMID:10965153; (TS28, northern) PMID:1394972; 2 more
- Idh2: (TS28, RT-PCR); (TS28, knock-in reporter) PMID:24194600; 2 more
- Sox4 (SRY (sex determining region Y)-box 4): (TS24, immunohistochemistry) PMID:20646169; (TS28, RT-PCR); 10 more
- Mrps22: (TS28, RNA in situ) PMID:16602821; (TS23, RNA in situ) PMID:16602821
- Pum1: (TS21, RNA in situ) PMID:16033648; (TS27, RNA in situ) PMID:16033648
- Matn4: (TS27, immunohistochemistry) PMID:11279097
- Cyp7b1: (TS28, RT-PCR); (TS22, RNA in situ) PMID:14681479
- Map1s: (TS28, western) PMID:21486449
- Me1: (TS22, RNA in situ) PMID:14681479
- Arfgap2: (TS21, RNA in situ) PMID:15618518
- Ift74: (TS28, knock-in reporter) PMID:24194600
- Irgm1: (TS28, RT-PCR)
- Ndufs1: (TS22, RNA in situ) PMID:14681479
- Arid3c: (TS20, immunohistochemistry) PMID:39479525; (TS22, immunohistochemistry) PMID:39479525; 3 more
- Tph1: (TS28, RNA in situ) PMID:16602821; (TS23, RNA in situ) PMID:16602821
- Syne3: (TS28, knock-in reporter) PMID:24194600
- Epyc: (TS23, RNA in situ) PMID:16602821; (TS28, RNA in situ) PMID:16602821
- Prdm12: (TS22, RNA in situ) PMID:14681479
- Maz: (TS22, RNA in situ) PMID:14681479
- Ddt: (TS28, knock-in reporter) PMID:24194600
- Chd8: (TS22, RNA in situ) PMID:30277262; (TS20, RNA in situ) PMID:30277262
- Plekha3: (TS28, knock-in reporter) PMID:24194600
- Aph1a: (TS28, knock-in reporter) PMID:24194600; (TS23, RNA in situ) PMID:16602821; 1 more
- Npas3: (TS21, RNA in situ) PMID:15618518
- Bcl2: (TS28, western) PMID:7753802; (TS24, immunohistochemistry) PMID:8030757; 1 more
- Akap8l: (TS28, RNA in situ) PMID:16602821; (TS23, RNA in situ) PMID:16602821
- Ctnna1: (TS22, RNA in situ) PMID:14681479; (TS23, immunohistochemistry) PMID:8174789
- Srsf10: (TS21, RNA in situ) PMID:16033648; (TS27, RNA in situ) PMID:16033648
- Sp1: (TS21, RNA in situ) PMID:15618518; (TS21, RNase protection) PMID:1989904
- Ocln: (TS28, RT-PCR); (TS22, RNA in situ) PMID:14681479
- Elfn1: (TS28, knock-in reporter) PMID:24194600; (TS28, western) PMID:25047565
- Poll: (TS23, RT-PCR) PMID:38280229; (TS20, RT-PCR) PMID:38280229; 1 more
- A230006K03Rik: (TS23, RNA in situ) PMID:21267068
- Pou5f1 (POU domain, class 5, transcription factor 1): (TS23, RNA in situ) PMID:16602821; (TS28, RNA in situ) PMID:16602821
- Pdgfa: (TS28, RT-PCR); (TS23, RNA in situ) PMID:1986867; 7 more
- Gclc: (TS22, RNA in situ) PMID:11933164; (TS20, immunohistochemistry) PMID:11933164; 3 more
- Hmx3: (TS20, RNA in situ) PMID:11091080; (TS21, RNA in situ) PMID:11091080
- Robo2: (TS21, RNA in situ) PMID:12210140; (TS20, RNA in situ) PMID:12210140; 3 more
- Gins1: (TS22, RNA in situ) PMID:14681479
- Hey1: (TS21, RNA in situ) PMID:15618518
- Pvalb: (TS20, immunohistochemistry) PMID:9655799; (TS22, RNA in situ) PMID:14681479; 8 more
- Stk36 (serine/threonine kinase 36): (TS21, RNA in situ) PMID:10806483
- Neurog3: (TS22, RNA in situ) PMID:9000438; (TS22, RNA in situ) PMID:14681479; 1 more
- Paxbp1: (TS23, RNA in situ) PMID:21267068; (TS22, RNA in situ) PMID:14681479; 1 more
- Srsf9: (TS27, RNA in situ) PMID:16033648
- Ndfip2: (TS28, RNA in situ) PMID:16602821; (TS23, RNA in situ) PMID:21267068; 1 more
- Ptpn23 (protein tyrosine phosphatase, non-receptor type 23): (TS20, knock-in reporter) PMID:19378249; (TS24, knock-in reporter) PMID:19378249
- Stk33: (TS23, immunohistochemistry) PMID:16176263
- Preb: (TS21, RNA in situ) PMID:15618518; (TS27, RNA in situ) PMID:15618518
- St8sia1: (TS28, RT-PCR); (TS22, RNA in situ) PMID:14681479
- Tars3: (TS22, RNA in situ) PMID:14681479
- Phf21b: (TS23, RNA in situ) PMID:21267068; (TS27, RNA in situ) PMID:15618518; 1 more
- Drd1 (dopamine receptor D1): (TS23, RNA in situ) PMID:16602821; (TS22, RNA in situ) PMID:14681479; 2 more
- Lrfn5: (TS23, RNA in situ) PMID:16602821; (TS23, RNA in situ) PMID:21267068; 1 more
- Mycn: (TS28, RNA in situ) PMID:16602821; (TS20, RNA in situ) PMID:12441288; 3 more
- Amy: (TS28, RT-PCR)
- Frmpd2: (TS23, RNA in situ) PMID:21267068
- Cttn: (TS28, knock-in reporter) PMID:24194600; (TS21, RNA in situ) PMID:15618518; 1 more
- Prkcb: (TS28, RNA in situ) PMID:16602821; (TS23, RNA in situ) PMID:16602821
- Atf5: (TS22, RNA in situ) PMID:14681479
- Zcchc13: (TS21, RNA in situ) PMID:16033648; (TS27, RNA in situ) PMID:16033648
- Pabir2: (TS23, RNA in situ) PMID:16602821; (TS28, RNA in situ) PMID:16602821
- Hhipl1: (TS28, knock-in reporter) PMID:24194600
- Rtn4: (TS28, RNA in situ) PMID:14664809; (TS23, RT-PCR) PMID:22860215; 10 more
- Rbm41: (TS21, RNA in situ) PMID:16033648
- Cyp26b1: (TS20, RNA in situ) PMID:11744378; (TS22, RNA in situ) PMID:14681479; 2 more
- Ypel1: (TS28, knock-in reporter) PMID:24194600
- Rhoj: (TS28, RNA in situ) PMID:16602821; (TS23, RNA in situ) PMID:16602821
- Ppp1r18: (TS23, RNA in situ) PMID:21267068
- Prkd1: (TS28, RT-PCR); (TS26, RNA in situ) PMID:16377259
- Gabbr1: (TS28, knock-in reporter); (TS28, RT-PCR); 3 more
- Snrnp70: (TS21, RNA in situ) PMID:16033648; (TS27, RNA in situ) PMID:16033648
- Lrrc49: (TS28, knock-in reporter) PMID:24194600
- Rimoc1: (TS28, knock-in reporter) PMID:24194600; (TS23, RNA in situ) PMID:21267068
- Cdca5: (TS28, knock-in reporter) PMID:24194600
- Prkra: (TS27, RNA in situ) PMID:16033648; (TS21, RNA in situ) PMID:16033648
- Bmpr1a: (TS23, RNA in situ) PMID:16602821; (TS22, RNA in situ) PMID:14681479; 1 more
- Ndufa5: (TS22, RNA in situ) PMID:14681479
- Med14 (mediator complex subunit 14): (TS22, RNA in situ) PMID:14681479
- Podxl2: (TS28, knock-in reporter) PMID:24194600; (TS20, RNA in situ) PMID:15953540
- Eaf1: (TS28, knock-in reporter) PMID:24194600
- Hcn3: (TS23, RNA in situ) PMID:21267068
- Baz1b: (TS28, RNA in situ) PMID:16602821; (TS23, RNA in situ) PMID:16602821
- Camk2g: (TS23, RNA in situ) PMID:21267068; (TS23, RNA in situ) PMID:16602821; 2 more
- Fas: (TS28, RT-PCR)
- Mapre2: (TS23, RNA in situ) PMID:21267068
- Gucy2g: (TS20, RT-PCR) PMID:17954614
- Sv2a: (TS22, RNA in situ) PMID:14681479
- Gpr63 (G protein-coupled receptor 63): (TS28, knock-in reporter) PMID:24194600
- Acvr1b: (TS23, RNA in situ) PMID:16602821; (TS23, RNA in situ) PMID:21267068; 1 more
- Hes7: (TS27, RNA in situ) PMID:15618518
- Trio (triple functional domain (PTPRF interacting)): (TS23, RNA in situ) PMID:21267068
- Parpbp: (TS28, knock-in reporter) PMID:24194600
- Ptprg: (TS28, RNA in situ) PMID:16602821; (TS23, RNA in situ) PMID:16602821
